Organism: Danio rerio
Source: Gene Ontology annotations
Aspect: molecular function
Evidence codes: IEA electronic annotation

Genes annotated directly (3):
- atp8b2 (ATPase phospholipid transporting 8B2): enables, IEA
- atp8b5a (ATPase phospholipid transporting 8B5a): enables, IEA
- atp8b5b (ATPase phospholipid transporting 8B5b): enables, IEA

GO term: phosphatidylcholine flippase activity
Catalysis of the movement of phosphatidylcholine from the exoplasmic to the cytosolic leaflet of a membrane, using energy from the hydrolysis of ATP.
Identifier: GO:0140345
Synonyms: phosphatidylcholine flippase activity (exoplasmic to cytosolic leaflet)
Parent terms: is a phosphatidylcholine intramembrane carrier activity; is a glycerophospholipid flippase activity
